Organism: Homo sapiens
Source: miEAA, GO Annotations indirect mature

microRNAs (70):
hsa-miR-10a-3p, hsa-miR-124-3p, hsa-miR-1275, hsa-miR-1296-3p, hsa-miR-1321, hsa-miR-154-5p, hsa-miR-2276-5p, hsa-miR-302c-5p, hsa-miR-3143, hsa-miR-329-3p, hsa-miR-339-5p, hsa-miR-362-3p, hsa-miR-3679-3p, hsa-miR-3925-3p, hsa-miR-3941, hsa-miR-4271, hsa-miR-4428, hsa-miR-4433a-3p, hsa-miR-4433b-3p, hsa-miR-4446-5p, hsa-miR-4447, hsa-miR-4472, hsa-miR-4481, hsa-miR-4510, hsa-miR-4525,
hsa-miR-4533, hsa-miR-466, hsa-miR-4665-5p, hsa-miR-4672, hsa-miR-4704-5p, hsa-miR-4723-5p, hsa-miR-4725-3p, hsa-miR-4739, hsa-miR-4745-5p, hsa-miR-4747-5p, hsa-miR-4756-5p, hsa-miR-4779, hsa-miR-495-3p, hsa-miR-5010-5p, hsa-miR-5196-5p, hsa-miR-552-5p, hsa-miR-5584-3p, hsa-miR-5688, hsa-miR-5698, hsa-miR-5701, hsa-miR-603, hsa-miR-6127, hsa-miR-6129, hsa-miR-6130, hsa-miR-6133,
hsa-miR-625-5p, hsa-miR-642a-5p, hsa-miR-665, hsa-miR-6748-3p, hsa-miR-6758-5p, hsa-miR-6776-3p, hsa-miR-6780b-5p, hsa-miR-6783-5p, hsa-miR-6806-5p, hsa-miR-6825-5p, hsa-miR-6870-5p, hsa-miR-6873-5p, hsa-miR-6892-3p, hsa-miR-7-1-3p, hsa-miR-7-2-3p, hsa-miR-7106-5p, hsa-miR-7111-5p, hsa-miR-765, hsa-miR-766-3p, hsa-miR-8485

microRNA set: epithelial cell maturation (GO:0002070)
